Disease: Rotary Nystagmus
Species: Homo sapiens
Database: DisGeNET, all sources
UMLS: C0240595
Class: Disease or Syndrome

Score 0.3 or more (1):
RPGRIP1

Score 0.1 to 0.3 (7):
- GFER (growth factor, augmenter of liver regeneration)
- NTRK2 (neurotrophic receptor tyrosine kinase 2)
- PLP1 (proteolipid protein 1)
- MKS1 (MKS transition zone complex subunit 1)
- PNPO (pyridoxamine 5'-phosphate oxidase)
- GJC2 (gap junction protein gamma 2)
- NPHP4 (nephrocystin 4)

Score below 0.1, mostly text-mined (1):
DGUOK
